GO term: negative regulation of mitochondrial ATP synthesis coupled proton transport
Species: Xenopus tropicalis
Database: Gene Ontology annotations
Description: Any process that stops, prevents or reduces the frequency, rate or extent of mitochondrial ATP synthesis coupled proton transport.
Identifier: GO:1905707
Parent terms: is a regulation of mitochondrial ATP synthesis coupled proton transport; is a negative regulation of ATP biosynthetic process
Regulates: negatively regulates proton motive force-driven mitochondrial ATP synthesis
Aspect: biological process
Evidence codes: ISS sequence or structural similarity

Genes annotated directly (1):
- atp5if1 (ATP synthase inhibitory factor subunit 1): acts upstream of or within, ISS
